# MP:0000762 abnormal tongue morphology

Organism: Mus musculus
Source: Enrichr library MGI Mammalian Phenotype 2017
Set type: genes associated with a phenotype

Genes (26):
Cacna1s, Cilk1, Col7a1, Ctnnb1, Dph1, Dsg3, Edn1, Egfr, Fgf10, Fgfr1, Fgfr2, Foxf2, Fuz, Galnt3, Ift27, Irf6, Krt4, Lgr5, Lmna, Met, Nf1, Prdm16, Sall3, Sfn, Sox2,
Trp53
